Compound: Kinome_631
Species: Homo sapiens
Database: DSigDB
Evidence: kinase inhibitor profiling, Roche panel

Targets (1):
- AURKB (aurora kinase B): Ki 3.16228 nM
